Organism: Xenopus tropicalis
Source: Gene Ontology annotations
Aspect: biological process
Evidence codes: IBA biological aspect of ancestor; IEA electronic annotation; ISS sequence or structural similarity

Genes annotated directly (7):
- cep44 (centrosomal protein 44kDa): acts upstream of or within, ISS | involved in, IBA
- ccp110 (centriolar coiled-coil protein 110kDa): acts upstream of or within, IEA | involved in, IBA
- KIAA0753 (KIAA0753): acts upstream of or within, IEA
- cpap: acts upstream of or within, IEA
- poc1b (POC1 centriolar protein B): acts upstream of or within, ISS
- plk4 (polo like kinase 4): acts upstream of or within, ISS
- cntrob: acts upstream of or within, IEA | involved in, IBA

Genes annotated directly: involved in, IBA (11):
- ccdc57 (coiled-coil domain containing 57)
- cdk5rap2 (CDK5 regulatory subunit associated protein 2)
- cep152 (centrosomal protein 152kDa)
- cep63 (centrosomal protein 63kDa)
- cetn2 (centrin 2)
- cetn4 (centrin 4)
- deup1 (deuterosome assembly protein 1)
- rttn (rotatin)
- sass6 (SAS-6 centriolar assembly protein)
- sass6l (spindle assembly 6 like)
- wdr62 (WD repeat domain 62)

Further genes annotated to more specific terms (3):
- c2cd3 (C2 calcium-dependent domain containing 3)
- tcp10l2 (t-complex 10 like 2)
- wdr90 (WD repeat domain 90)

GO term: centriole replication
The cell cycle process in which a daughter centriole is formed perpendicular to an existing centriole. An immature centriole contains a ninefold radially symmetric array of single microtubules; mature centrioles consist of a radial array of nine microtubule triplets, doublets, or singlets depending upon the species and cell type. Duplicated centrioles also become the ciliary basal body in cells that form cilia during G0.
Identifier: GO:0007099
Synonyms: centriole duplication
Parent terms: is a cell cycle process; is a centriole assembly; part of centrosome duplication
Child terms with annotated genes: centriole elongation (3)
